AMP deaminase activity
Xenopus laevis, Gene Ontology annotations

Catalysis of the reaction: AMP + H2O = IMP + NH4+.

Identifier: GO:0003876
Synonyms: adenylate deaminase reaction
Parent terms: is a adenosine-phosphate deaminase activity
Aspect: molecular function
Evidence codes: IEA electronic annotation

Genes annotated directly: enables, IEA (4):
ampd1.L, ampd1.S, ampd2.S, ampd3.S
